GO term: mast cell mediated immunity
Species: Sus scrofa
Database: Gene Ontology annotations
Description: Any process involved in the carrying out of an immune response by a mast cell.
Identifier: GO:0002448
Parent terms: is a myeloid leukocyte mediated immunity
Child terms with annotated genes: mast cell degranulation (10)
Aspect: biological process
Evidence codes: IEA electronic annotation

Genes annotated directly (1):
- SERPINB9 (serpin family B member 9): involved in, IEA

Further genes annotated to more specific terms (10):
- CHGA (chromogranin A)
- CLNK (cytokine dependent hematopoietic cell linker)
- FCER1A (Fc epsilon receptor Ia)
- GNAQ (G protein subunit alpha q)
- GPR15LG (G protein-coupled receptor 15 ligand)
- GRP (gastrin releasing peptide)
- KIT (KIT proto-oncogene, receptor tyrosine kinase)
- RAB44 (RAB44, member RAS oncogene family)
- SCN11A (sodium voltage-gated channel alpha subunit 11)
- SLC18A2 (solute carrier family 18 member A2)
